CORUM
Organism: Homo sapiens
Source: Enrichr
Each entry lists subunits of a protein complex or assembly.

ILK, PARVB, ARHGEF6 (ILK-PARVB-ARHGEF6 complex (human))
IMP3, IMP4, MPHOSPH10 (IMP3-IMP4-MPP10 complex (human))
PCNA, EP300, ING1 (ING1-p300-PCNA complex (human))
ING4, MEAF6, JADE2, LOC648927 (ING4 complex (ING4, MYST2, C1orf149, PHF15) (human))
ING4, MEAF6, JADE3, LOC648927 (ING4 complex (ING4, MYST2, C1orf149, PHF16) (human))
ING4, MEAF6, JADE1, LOC648927 (ING4 complex (ING4, MYST2, C1orf149, PHF17) (human))
CITED1, CITED2, CITED4, IRF3 (IRF3-CBP complex (human))
ITGB3, ITGAV, F11R (ITAGV-ITGB3-F11R complex (human))
USP9X, ITCH (ITCH-FAM/USP9x complex (human))
ITGA1, ITGB1, COL6A3 (ITGA1-ITGB1-COL6A3 complex (human))
ITGA1, ITGB1, PTPN2 (ITGA1-ITGB1-PTPN2 complex (human))
ITGB1, ITGA10 (ITGA10-ITGB1 complex (human))
ITGB1, ITGA11 (ITGA11-ITGB1 complex (human))
ITGB1, COL1A1, ITGA11 (ITGA11-ITGB1-COL1A1 complex (human))
ITGB1, ITGA2 (ITGA2-ITGB1 complex (human))
ITGB1, ITGA2, CD47 (ITGA2-ITGB1-CD47 complex (human))
ITGB1, ITGA2, CHAD (ITGA2-ITGB1-CHAD complex (human))
ITGB1, COL6A3, ITGA2 (ITGA2-ITGB1-COL6A3 complex (human))
ITGA2B, ITGB3 (ITGA2B-ITGB3 complex (human))
ITGA2B, ITGB3, CIB1 (ITGA2B-ITGB3-CIB1 complex (human))
ITGA2B, ITGB3, F11R (ITGA2B-ITGB3-F11R complex (human))
TGM2, ITGA2B, ITGB3, FN1 (ITGA2B-ITGB3-FN1-TGM2 complex (human))
ITGA2B, ITGB3, ICAM4 (ITGA2B-ITGB3-ICAM4 complex (human))
ITGA2B, ITGB3, CD47, PTK2 (ITGA2b-ITGB3-CD47-FAK complex (human))
SRC, ITGA2B, ITGB3, CD47 (ITGA2b-ITGB3-CD47-SRC complex (human))
ITGA2B, CD9, ITGB3 (ITGA2b-ITGB3-CD9 complex (human))
ITGA2B, CD9, ITGB3, GP1BB, GP1BA, CD47 (ITGA2b-ITGB3-CD9-GP1b-CD47 complex (human))
ITGA2B, ITGB3, TLN1 (ITGA2b-ITGB3-TLN1 complex (human))
ITGB1, ITGA3 (ITGA3-ITGB1 complex (human))
ITGB1, BSG, ITGA3 (ITGA3-ITGB1-BSG complex (human))
ITGB1, CD151, ITGA3 (ITGA3-ITGB1-CD151 complex (human))
ITGB1, CD63, ITGA3 (ITGA3-ITGB1-CD63 complex (human))
ITGB1, ITGA3, THBS1 (ITGA3-ITGB1-THBS1 complex (human))
ITGB1, ITGA4 (ITGA4-ITGB1 complex (human))
ITGB1, ITGA4, CD47 (ITGA4-ITGB1-CD47 complex (human))
ITGB1, CD53, ITGA4 (ITGA4-ITGB1-CD53 complex (human))
ITGB1, ITGA4, CD81 (ITGA4-ITGB1-CD81 complex (human))
ITGB1, ITGA4, EMILIN1 (ITGA4-ITGB1-EMILIN1 complex (human))
ITGB1, ITGA4, JAM2 (ITGA4-ITGB1-JAM2 complex (human))
ITGB1, ITGA4, THBS1 (ITGA4-ITGB1-THBS1 complex (human))
